Transcription factor: FLO1 (flocculin FLO1)
Species: Saccharomyces cerevisiae
Database: TFLink, small- and large-scale evidence

Targets (824):
UFE1, IDH2, ACH1, STO1, GLK1, CMC2, MDM34, ERG11, HMG1, VHC1, INO4, RPS1A, MRPL31, SAM3, GDH2, PUS4, RHO5, ASH1, YCT1, PHO80, POL4, NAT1, RPL5, FUN26, MOD5,
CSC1, CIK1, MXR1, SAP185, SYM1, RPN4, TFA2, RSM7, SMD3, GPM2, ECM38, RFC1, HRK1, AFT1, TIM13, ALD6, DAL82, DCP1, GOR1, HEM1, PHM6, YEF1, CTR9, SDS23, RHO3,
UGA4, UME6, EFB1, CAR2, MRPL17, VTH1, POR1, TPC1, IZH2, JEN1, AIM23, ELP3, ELP6, PER33, HTL1, UBC6, PEP4, PGA2, HSK3, DDR2, SRM1, HOM3, PIN4, COT1, FET3,
DIA2, VMA3, YPS3, APT2, AIM19, CTF18, TSR4, PUN1, URA3, VIK1, SFK1, MSB2, BNA6, UGA2, FOL1, VPS55, TAH18, CWP2, COS12, GYP7, BSC1, NDI1, RIO2, ZEO1, NUF2,
POM33, CYS3, PSK2, HXT8, GAD1, RPS30A, CUZ1, PGK1, CCW22, MIG3, MET14, RAD18, NDT80, PHO3, SRL2, TIM21, GIC2, RNR2, MDM20, EUG1, PHO5, GAT2, DPM1, RUP1, TSA1,
HXT2, VPS4, RPS6B, CPT1, SNA2, MRPS17, HIT1, CWC2, ZRG17, ATG22, ATO3, SKI7, BNA3, SIF2, TPS1, WSC4, VPS33, LSM5, ACS2, MET32, SIP4, UIP3, MIG2, IME2, PIC2,
WHI2, HPA3, ALD5, AST2, PRE1, PSA1, SIT4, GSY1, KEL2, EST1, ATP23, GNP1, SME1, TIR3, HSP42, PDR12, LAC1, COS8, MRPL15, IRS4, NUP42, YGP1, COX17, SOL3, RRF1,
RAD53, GCR1, PET309, PHD1, SRV2, ERT1, CYC7, TGL2, UBR1, MDE1, PRY1, RNA14, MRPL51, MPH3, ERD2, SDS22, GPX1, SEM1, TOS8, ADH4, RPL18B, YPT6, PGC1, ERG28, PDR11,
SRP40, AFT2, RPT2, MRS1, FAR1, CLN2, VPS68, OLI1, FMP10, SUR7, ANB1, TY2B-DR3, YRO2, OYE3, INO1, RSC4, ATP5, BOR1, REX3, YBT1, MNN1, MRPL49, UTR2, TY2B-OR2, UBP14,
STI1, ATG33, RRP8, RPS10A, ARG5, STB5, RPT3, IRC15, TDA8, YML6, VPS3, SOD1, SDS24, KRE28, PRM4, RTA1, SED1, HSE1, AGE1, RPL15B, LIP1, HUB1, BDF2, RIM4, RPA190,
TRM13, MSS1, RAD54, ARE1, RFX1, EGT2, TY1B-DR6, SHU2, BCD1, UTH1, ABF2, ASF1, NDD1, ECM25, PRO3, QDR2, SMF1, GAL11, RPS22B, FLO10, ICS2, HIS7, ASC1, OPT1, SSE2,
RMI1, FTR1, PRM10, RSB1, AHC1, HNT1, AQY1, CLF1, MSS4, SLM5, MET8, SPT6, PRI2, SPR3, TAH1, DCN1, BUL1, IMA5, NNF2, CIT1, SPO77, YAE1, CAT5, FCY2, EPT1,
NDE1, TRP4, BUR6, YIP3, TY2B-B, SNT309, RPL23B, HSP30, ALD2, MED7, NRG2, MCM7, RBA50, SLF1, SMD1, FLO11, SPO73, AAC1, GPH1, MDJ2, GIP2, BAP2, ERO1, NRG1, PHO2,
TIM23, MUP3, EKI1, GLC3, SPG5, DML1, NCA3, DIC1, GIR2, DUG3, TPM2, RTF1, TY2B-DR1, DSK2, TFS1, TIR1, ACC1, TY1B-DR5, CSL4, MPH2, MRC1, FMP16, TEA1, MDH2, ALG3,
MOT3, NTO1, ORC4, SMD2, SDH2, SSK22, HXT1, CBT1, SPC24, PHO8, CPR3, STE4, SFG1, HXT6, PFA4, OAC1, TYE7, HPF1, BIG1, BUD5, CSM2, CDC39, GRX2, RGS2, STN1,
ARP7, SMT3, SGS1, ECM4, YCK1, NOP53, THI12, CMS1, CHS1, APL4, POG1, HOR7, PRI1, LSP1, AFG2, EXG1, UBC4, RAS2, ACA1, SOK2, MRPS18, FRT1, QCR9, CMK2, LEM3,
PRM7, MET1, YOP1, VAM3, SAE3, EDC2, COX8, RAD55, SEC8, MIX23, YRF1-7, SCW4, SPC42, COX5A, MFB1, ARG7, SPC2, LCL1, CMP2, RSF2, CIR2, ALR1, BDF1, CAP1, IRC24,
MET4, TDH1, VPH1, NET1, FMP48, RDS1, CTP1, FOB1, BIO2, GSY2, TED1, TPO1, PAM17, TY1B-DR4, NAT4, URA5, SPS100, GAS5, KRE29, ERV29, PAU21, SWM2, DMA2, MTR4, CCW12,
PET9, FKH1, PRD1, COQ8, SPS19, CTK3, SSN8, TUB4, YET3, SCT1, DAS1, MET17, COQ10, TPI1, SHO1, HSP150, MSN2, RPI1, SWI1, RAD14, HSH49, COS1, CYT1, HMF1, MMP1,
SUP35, ENB1, SAD1, HHF1, BXI1, IXR1, ARG82, LOA1, TRR2, FAR10, THI2, MDV1, RPS23A, SSQ1, TMA17, PRE8, TIP20, GUK1, RPL12A, TY2A-B, ZRG8, NRD1, PUS2, ALT2, FAA3,
SNF4, CDC42, RPS0A, HMG2, LEU1, HIS1, SSF2, SFB3, ARN1, PAI3, RPS3, FRS2, SOV1, LSM7, COS6, ARO9, RRP7, PSP1, IMA2, ELO1, IZH4, GID8, KRS1, BAT1, TY1B-A,
DFG16, MAM33, CLN1, SLU7, RPL6B, PST1, ATG26, ILV3, PRY3, THI11, CIN2, MRX7, TEC1, RGI2, SUL2, MMR1, SPO13, SPI1, ATG39, MSH3, THI5, PHO4, VMA8, SRD1, TRS23,
RMD1, PXL1, WTM1, COS3, BNR1, PAP2, NCP1, DER1, YNG1, PRE10, GFD2, AIM17, VMA16, BMH1, ISU2, RPS19A, OAR1, DDI3, VTC1, TRM5, GAC1, GCD6, SAR1, SPT23, WAR1,
ROK1, JJJ1, TRP2, CCC1, MGA1, HXT3, LDB19, GRE3, YPQ1, PIR5, EFT1, PFF1, BUD21, MSH5, PFK27, PRC1, NTR2, LYS1, MRPL36, IDH1, GEP3, STF2, YTM1, SAM1, ENO2,
SEI1, RPL1A, SPT2, CDC50, WSC3, ATG1, HST3, GTO3, BCK1, FMP33, CDC6, YMC1, TPO3, ISM1, MMS1, PML39, SPL2, MDL2, YPK2, UTR5, KNH1, RCO1, NCE102, COS4, HXT13,
LEU2, SSN3, SHM2, PUB1, TMA23, ATG9, VHR1, NTA1, SUT1, COS2, SDH3, RIM101, PDC6, HOG1, LSB6, ILV5, COX14, SHE10, KTI12, MIP1, BSD2, MCH5, SNQ2, HXT16, RPL20B,
BRL1, MDJ1, TIF11, HSP104, RGI1, GAL2, BUD31, ROX1, API2, CUP9, MUP1, MET16, ADK2, RPL17B, RPL19B, IME1, NAB2, HXT7, RPL3, YDC1, PRM5, PMT4, YAP1, CLN3, CHO1,
HSM3, STE18, ITR1, NHX1, SHR5, PUP3, PGM2, UBX6, QCR10, PLB2, YAP6, LDB7, PAU23, BRP1, TMA7, MUD1, SPG3, GPD1, ARE2, GCN4, RRG1, TPO2, SFH5, MCP1, FET4,
SRP1, SKS1, VBA2, PPX1, MRP10, TSL1, YPS1, SPA2, OTU1, AGA2, RBS1, HIR2, RPA34, ELO2, HXT11, MRP17, PGU1, HO, NDJ1, MGR2, DAN1, HOM6, SMK1, TOA1, ASI3,
TBS1, MHT1, ADH5, ADA2, NOP16, FIT2, POP4, RFS1, PMP3, MIT1, HCM1, RBD2, SNO4, DBP6, CIN5, STP3, FLO9, TVP15, TPO4, DPH1, HIM1, ATG34, IFA38, GRX5, ATP15,
KNS1, TMA10, FSF1, TEF1, OCT1, NAM9, PSY2, ECM1, JLP1, LDB17, QCR2, STL1, CDC16, RPL14B, TIM17, ARO8, FKS1, SPS4, HHT1, SPP41, ECM23, CPR8, TIR2, CSN9, HAP4,
RTN1, PHO89, BUD17, VPS53, FRA1, GPI2, IGD1, NKP2, FUS3, TFB3, YTA6, RNR4, AVL9, CRP1, ERG25, CLB1, CDC13, STR3, SOL4, BNA5, NYV1, SIM1, SWH1, PTK1, RNP1,
FLO8, RPN6, PPG1, LAS1, HSL7, CGR1, VHS3, RMD6, PET8, SSH1, STP4, NDC80, HMS1, BGL2, PHM7, TPS2, AQY2, RRT8, YOX1, VMA5, ATP18, SSA2, TEL2, FLO1
